Organism: Mus musculus
Source: miEAA, GO Annotations indirect mature

microRNAs (13):
- mmu-miR-126a-3p
- mmu-miR-139-5p
- mmu-miR-145a-5p
- mmu-miR-1971
- mmu-miR-1981-5p
- mmu-miR-24-3p
- mmu-miR-3110-5p
- mmu-miR-34b-5p
- mmu-miR-5125
- mmu-miR-541-5p
- mmu-miR-758-3p
- mmu-miR-7b-5p
- mmu-miR-9-5p

microRNA set: positive regulation of fatty acid beta-oxidation (GO:0032000)
